HP_MACULAR_HYPOPLASIA
Homo sapiens, MSigDB 2026.2.Hs, Human Phenotype Ontology

Macular hypoplasia. Underdevelopment of the macula lutea. [https://orcid.org/0000-0002-0736-9199]

Exact source: HP:0001104

Members (17):
- ATOH7 (atonal bHLH transcription factor 7)
- COL18A1 (collagen type XVIII alpha 1 chain)
- DPYD (dihydropyrimidine dehydrogenase)
- EBP (EBP cholestenol delta-isomerase)
- EMILIN1 (elastin microfibril interfacer 1)
- EPG5 (ectopic P-granules 5 autophagy tethering factor)
- FZD4 (frizzled class receptor 4)
- HMX1 (H6 family homeobox 1)
- HPS6 (HPS6 biogenesis of lysosomal organelles complex 2 subunit 3)
- LAMB2 (laminin subunit beta 2)
- LYST (lysosomal trafficking regulator)
- MAF (MAF bZIP transcription factor)
- MPDZ (multiple PDZ domain crumbs cell polarity complex component)
- MSL2 (MSL complex subunit 2)
- NDP (norrin cystine knot growth factor NDP)
- PAX6 (paired box 6)
- SLC45A2 (solute carrier family 45 member 2)
